Organism: Mus musculus
Source: miEAA, GO Annotations indirect mature

microRNAs (19):
mmu-miR-674-5p, mmu-miR-3065-5p, mmu-miR-3473d, mmu-let-7b-5p, mmu-miR-30e-5p, mmu-miR-15a-5p, mmu-miR-1192, mmu-miR-26a-5p, mmu-miR-686, mmu-miR-340-5p, mmu-miR-211-5p, mmu-miR-190a-5p, mmu-miR-204-5p, mmu-miR-3967, mmu-miR-324-3p, mmu-miR-495-3p, mmu-miR-7b-5p, mmu-miR-5121, mmu-miR-9-5p

microRNA set: NuRD complex (GO:0016581)
